# GABA-Transaminase Deficiency

Organism: Homo sapiens
Source: SMPDB, Enrichment Map gene sets

Genes (9):
- ABAT (4-aminobutyrate aminotransferase)
- UPB1 (beta-ureidopropionase 1)
- DPYD (dihydropyrimidine dehydrogenase)
- GAD1 (glutamate decarboxylase 1)
- CNDP1 (carnosine dipeptidase 1)
- ALDH2 (aldehyde dehydrogenase 2 family member)
- ALDH6A1 (aldehyde dehydrogenase 6 family member A1)
- DPYS (dihydropyrimidinase)
- AOC3 (amine oxidase copper containing 3)

Identifier: SMP0000351
